Callinectes bellicosus: curated Gene Ontology annotations
Source: UniProt-GOA
Evidence codes: ISS sequence or structural similarity

arginine kinase activity (molecular function, GO:0004054)
- A0A976YI25 (Arginine kinase Cal b 2.0101): enables, ISS
